Organism: Drosophila melanogaster
Source: FlyBase gene groups

Members (3):
- synr (sayonara)
- Buffy (buffy)
- Debcl

Gene group: Bcl-2 family (BCL2)
Identifier: FBgg0000061
